Organism: Homo sapiens
Source: GenCC gene-disease validity submissions

Genes (11):
- DBR1 (debranching RNA lariats 1): supportive (autosomal recessive, Orphanet) PMID:40683339
- AARS1 (alanyl-tRNA synthetase 1): supportive (autosomal recessive, Orphanet) PMID:33909043
- GTF2H5 (general transcription factor IIH subunit 5): supportive (autosomal recessive, Orphanet) PMID:12393803
- GTF2E2 (general transcription factor IIE subunit 2): supportive (autosomal recessive, Orphanet) PMID:26996949
- TARS1 (threonyl-tRNA synthetase 1): supportive (autosomal recessive, Orphanet) PMID:31374204
- ERCC3 (ERCC excision repair 3, TFIIH core complex helicase subunit): supportive (autosomal recessive, Orphanet) PMID:12393803
- RNF113A (ring finger protein 113A): supportive (autosomal recessive, Orphanet) PMID:25612912
- ERCC2 (ERCC excision repair 2, TFIIH core complex helicase subunit): supportive (autosomal recessive, Orphanet) PMID:12393803
- CARS1 (cysteinyl-tRNA synthetase 1): supportive (autosomal recessive, Orphanet) PMID:30824121
- MPLKIP (M-phase specific PLK1 interacting protein): supportive (autosomal recessive, Orphanet)
- MARS1 (methionyl-tRNA synthetase 1): strong (autosomal recessive, PanelApp Australia) PMID:33909043

Disease: trichothiodystrophy
Identifier: MONDO:0018053
